oocyte/zygote/embryo maturation arrest 6
Rattus norvegicus, Rat Genome Database disease ontology annotations

An oocyte/zygote/embryo maturation arrest that is characterized by primary infertility due to defective sperm-binding to an abnormally thin zona pellucida (ZP) in patient oocytes and that has material basis in homozygous mutation in the ZP2 gene on chromosome 16p12.3-p12.2.

Identifier: DOID:0061308
Synonyms: oocyte maturation defect 6; OOMD6; OZEMA6
Parent terms: is a autosomal recessive disease; is a oocyte/zygote/embryo maturation arrest; is a Female Infertility
Evidence codes: ISO sequence orthology

Genes annotated directly (2):
- Zp3 (zona pellucida glycoprotein 3): ISO from ClinVar PMID:28886344
- Zp2 (zona pellucida glycoprotein 2): ISO from OMIM; ISO from ClinVar PMID:25741868
